Kinase: TEX14 (testis expressed 14, intercellular bridge forming factor)
Species: Homo sapiens
Database: KEA3, BioGRID 2021 library
Content: binding partners from BioGRID

Interacting proteins (8):
- CEP55 (centrosomal protein 55)
- DDIT4L (DNA damage inducible transcript 4 like)
- LHX3 (LIM homeobox 3)
- LMO4 (LIM domain only 4)
- MEOX2 (mesenchyme homeobox 2)
- PDIA3 (protein disulfide isomerase family A member 3)
- REST (RE1 silencing transcription factor)
- TEX14 (testis expressed 14, intercellular bridge forming factor)
